Organism: Macaca mulatta
Source: Gene Ontology annotations
Aspect: biological process
Evidence codes: IBA biological aspect of ancestor; IEA electronic annotation

Genes annotated directly (7):
- ADAM17 (ADAM metallopeptidase domain 17): involved in, IEA
- APH1A (aph-1 homolog A, gamma-secretase subunit): involved in, IBA; IEA
- APH1B (aph-1 homolog B, gamma-secretase subunit): involved in, IBA; IEA
- NCSTN (nicastrin): involved in, IBA; IEA
- PSEN1 (presenilin 1): involved in, IEA
- PSEN2 (presenilin 2): involved in, IEA
- PSENEN (presenilin enhancer, gamma-secretase subunit): involved in, IBA

GO term: Notch receptor processing
The series of successive proteolytic cleavages of the Notch protein, which result in an active form of the receptor.
Identifier: GO:0007220
Synonyms: N receptor processing
Parent terms: is a protein metabolic process
Child terms with annotated genes: Notch receptor processing, ligand-dependent (1)
